cerebral hemisphere
Homo sapiens, Harmonizome dataset TISSUES Curated Tissue Protein Expression Evidence Scores

Either of the two hollow convoluted lateral halves of the cerebrum. (BRENDA Tissue and Enzyme Source Ontology, BTO_0000231)

Set type: tissue
Association: protein-tissue associations by integrating evidence from manual literature curation
Measurement: association by literature curation

Genes (1538):
WDR36, KCNJ1, MAP9, NTRK2, CPNE8, ZNF439, IWS1, EVI2A, CA10, FRMPD4, THRA, XPO1, CARNS1, PIGT, NPAT, AGPAT5, GFRA3, WWC3, ZNF25, L3MBTL2, LPAR6, HLA-B, FYTTD1, PHF2, HLF,
RYR2, LRTM2, RRM2B, BUD13, SLC43A2, RBM24, TMIE, FLRT1, NEMP1, ATP8A2, AGTPBP1, ATP6V1B2, CAP2, ABLIM2, LANCL3, CDK5R2, RASGEF1A, TMEM132D, METTL18, TENM2, RHOT1, ZC3H12B, CLSTN1, SYNGAP1, DRC11,
RAP2C, PACS2, TNFAIP1, KCNH6, RPAIN, MAT2B, CFC1B, PSMD9, ZCCHC4, GARNL3, SNAP25, PLA2G4C, ZNF662, SMARCE1, ANKRD28, CCDC3, HS6ST1, BBS10, CCNL2, SPIN3, PRMT9, RUNDC3A, EHD3, TMEM144, MEIS3,
SLC60A1, C9orf72, EML4, KL, PLD5, CD99L2, HERC6, SNTG1, ARHGEF3, TIMM44, PAK6, NSUN5P2, LHFPL1, NME7, NSD2, LRP2BP, KCNJ4, SLC9D1, ENY2, LRRC7, ABCF3, KCNJ13, NT5M, VMA22, NMRK1,
EFS, SEC31A, GABRA2, MED21, ACAP3, PI4K2A, PPP2R5C, ZNF329, NEGR1, KCND3, DOP1A, SBDS, ME3, CHN1, RAB26, MYO18A, ATG14, DMTN, ZSCAN18, ABHD13, FOXRED1, TMEM220, CNPY3, TSPAN14, ENO2,
SLC4A10, MTNR1A, OMA1, DRC1, MYH11, GOT2, DNAJA1, CFC1, ADD1, CHN2, ANAPC4, CENPN, ASPH, MRPS25, PRPF40A, BLMH, ATXN10, LIN7A, IFNGR1, WNT10B, CRELD1, CADM2, HTR6, VAMP7, GEM,
DNALI1, NOL3, CPEB4, DNAJA3, SLC3A1, TIGD6, CFLAR, COMMD1, PRUNE1, CINP, LSM1, SYP, ACP7, PABPC5, HTR3A, CX3CR1, CTNNA1, MDH1, NPEPL1, AKAP7, SHOC2, H3C6, RGPD8, RAD52, NEK4,
CYP46A1, CBR1, PNPLA8, SLC13A3, ACOT7, AAGAB, SCNN1D, KIF21A, H3C12, COX7A2, UGT2A1, BEST1, DAPK1, BCLAF3, NT5C2, ASMT, C2CD5, PSMD10, ZMYND11, PHLPP2, PDE8A, ATP6AP2, HYDIN, GSN, CAMTA2,
ZNF664, ARL13B, P2RY13, EGLN1, DCLK1, SATB1, RAB40B, RAN, CACNG3, BLTP1, DENND5A, GABARAPL2, RASGRF2, FGD6, MRAS, APBB1, CHML, NDUFS1, THY1, JMJD1C, ADORA1, PMS2, FRS2, GPT2, ARHGEF28,
CYP7B1, EMC7, NUDT12, SGK1, LMNA, DDOST, SPAG6, VASP, TEPSIN, KIZ, BCL7A, MXI1, PTGES3, EIF2AK1, SNX14, DPYSL5, SKIDA1, DDX17, ABCB8, SHISA5, NRG1, CCDC88A, TAMM41, UBE2W, ASRGL1,
USP39, SEC23A, COPB1, PPFIA2, LYPD1, NME9, PRAG1, RTN3, MECR, CDKL2, SMOC1, PER1, SESN2, SLC16A3, AP1S1, AGBL4, PKN1, PLXNA4, DRC8, RAB27B, RPE65, B3GALT2, KCNA1, CTXN2, HOXA10,
FUT8, NAPB, DDX3X, SUSD1, FABP3, CDK5RAP2, PLXNB3, MMGT1, TOB1, RRAS2, CCDC77, SLC37A3, PHF6, ARHGDIA, SLC16A12, SYNDIG1, RAB4A, CCNO, AKR1B1, TRAF1, LDLR, CKB, FAXDC2, ELP1, UBE2F,
FRAS1, UBE2E1, ITGA3, ALDH7A1, NPY5R, KCNE4, GALNT11, CCT2, PPP2R2B, IFRD1, SH3D19, MKKS, ARFGAP2, ATP6V0A1, LPIN1, GAL3ST4, LZTS2, IDH2, GCLC, PLXDC1, UPRT, CCKBR, TTYH2, PYCR3, BTBD10,
NCEH1, FOXJ3, ARG2, LEF1, BLTP2, ITIH5, STT3A, SPP1, DDX23, VPS45, ERCC6L2, GRIA3, TNK2, ANKRD42, SIRPB1, STK25, PCDH9, THEMIS, LMO3, ZMYND8, PON2, ASB8, DNAAF5, ADCY3, SIRT5,
GPR61, CTNNB1, CLEC18A, PDHB, UBQLN2, BRIX1, PCDH10, PIGH, CLK1, HARS1, TMX1, NUDT3, TMEM41B, RALYL, LAT2, TTR, CES4A, MYRIP, DDI2, ARID4B, ZFTRAF1, LRRC70, ATG13, JAZF1, METTL24,
DDX41, LPCAT1, NELL2, TPM1, KCND2, RNPS1, LPAR1, BAIAP3, INTU, P4HTM, PAPLN, TSSK1B, PCDH19, PRTFDC1, PHACTR3, LINGO1, GRAMD2A, ZNF354B, ZBTB42, SRPRA, RANBP2, CREG2, C1QTNF9B, CBFA2T2, SLC26A4,
OLIG2, FLI1, EXOG, MITD1, GABARAP, CPED1, SEL1L3, CDH4, ANO10, AKAP6, CSAD, SHISA6, ACVR2A, NQO1, S1PR1, PPP2R5A, AKAP8L, MRPL10, BASP1, HEATR5B, NXPE3, AARSD1, IPO9, CHD6, NIPA1,
AFDN, ARHGEF9, JAKMIP1, SEPTIN4, STIM2, PTGR1, AP3B2, TP53BP2, RBM26, SDHC, ADCYAP1R1, PLEKHB1, PLCD3, GPR142, PSTK, PKP4, SLC25A23, C1QTNF3, USP34, ARPP21, EEF1E1, AP3S2, RGS19, VWA8, SARAF,
PGPEP1, IFT22, HTR4, RPH3A, QTRT1, ZNF346, UBE4B, TFE3, TMEM132C, ZNF621, EOGT, PTGS1, EHHADH, KLHL9, CRHR1, CNR1, NDNF, INPPL1, SLC18A2, GPR155, MOGS, KCNT1, MYLK, PRICKLE4, RNF111,
N4BP3, HS6ST2, RNF207, H3C11, UBP1, PSD2, RRAGA, ELK1, NOVA1, TAF13, PHIP, BMPER, TACO1, RAP2A, OPN4, H2BC18, MYBBP1A, PPP2R5D, RMDN3, ANGPT2, CMSS1, PRKAR1B, CLTA, TRPM3, EML2,
DYNLT3, ATRNL1, SLC1A4, RAP1B, SLC17A7, KCNQ2, EVA1C, SPHKAP, NPNT, CHRNA4, DNAJA2, ATP2B3, RAB18, MCF2L, HDX, SRD5A1, CKMT1A, RXRA, MAPKAP1, PRKCG, FDXR, WWTR1, AFTPH, PAQR6, TYW1,
DGCR6L, GABRG1, CD164, MEGF9, RGS14, NR1D2, MC4R, GALR2, SLC25A34, RAPGEF4, PPP4R3B, STUM, SLC22A15, KCTD13, PTK2B, PARP3, USP45, FRMD4A, GJB1, SF1, CHRNB2, PDPR, SLC1A1, RALB, ZNF23,
MBD6, KLHL2, MAP3K5, HAAO, NODAL, STOX1, WNT4, PTER, SCN3B, PACSIN1, SLC30A3, PSMC6, UBE2J2, ADAR, PRCC, LYPD6, USP12, HMBOX1, SLC35E3, FXYD6, SMC6, PLEKHM3, OPRD1, HADHA, MAPK10,
CACNB4, UBE2G1, PCDH20, CHID1, SGCE, DPF1, KCNIP4, CACNG5, DMAC2L, IFI16, NDUFAF4, AMZ2, OR2H2, RGS18, SHANK1, BMP8B, DAOA, GSTM5, RDX, MTRF1, SRSF2, SRP9, PCDH17, KIF1A, HAUS8,
SUMO3, FGF12, DNAJC24, PLEKHA5, S100A1, PDIA6, PLPPR4, ING2, TCAIM, KIF13B, NUP93, TRMT10B, FAM234A, NT5C3A, CYB561, BMPR2, ZNF195, STMN4, FAM234B, FAM171B, ZBTB18, DHRS11, TMEM255A, FBXL4, SEMA5B,
FRMPD2, OSBPL8, SUN1, PWWP3B, SPIN1, GRK1, LRRN3, ETV4, HAX1, CCDC126, ZNF649, LRGUK, TPGS2, MRFAP1, FARS2, CADM4, DGKH, ANXA6, MSL3, CALB1, FRA10AC1, TMEM165, CMKLR2, MIR3187, CNNM1,
OR2S2, COX10, BCAN, ZC3H12C, NDRG4, PRMT6, ATIC, SLC18B1, GBGT1, UCK1, TMEM47, ZNF569, LOXL1, KNDC1, EIF3F, MEF2A, HPCA, HOXD1, SLC35F3, MAP7D1, TIMM9, CISD3, CNOT12, PHYHD1, RBP7,
TBC1D2, ZNF506, GAP43, BRF2, TAFA2, PREX1, SEC22B, KCNN2, CYP2J2, H3C10, MRPL50, CELF6, TAFA5, PRPF40B, ELOVL7, CHRNA6, PDYN, WDFY3, SETX, YWHAE, MRAP2, LMBRD1, TLR4, USP54, NOG,
CDH12, ETNPPL, GTPBP8, HECTD2, CPT1C, USP43, SLC14A1, PDE4C, SLC6A17, CLCN6, HS3ST5, PRKCB, ARL8A, TAX1BP1, TOR1A, ZFP62, SYVN1, NCKIPSD, MLANA, SMN1, TDRD7, RAB5A, KCNIP3, ACP1, MISO1,
ATG2A, ELMOD1, GABBR2, ALPL, HCFC2, PLAAT3, PPP3CA, PNKD, PLCD1, SUMO1, RGS3, HAP1, DNER, EFNB3, BCL7B, TSC2, RIC3, RIPOR1, MBP, ATP10B, RPN1, GSDME, SLITRK1, EPHX1, KCNH2,
BCORL1, ZSCAN1, VPS37C, CNIH4, FBXW11, GABRA4, NOL9, ECEL1, CDC50A, FBXL5, GPR17, PSD4, ERBB3, PRND, CDIP1, LHFPL6, LMBR1, ZFP82, ZNF826P, PCNP, ITPKB, HACE1, ERMARD, HMGN4, IPCEF1,
CAPN15, FAAP20, ENTREP3, ADRA1A, UBE2A, CYP26B1, ACSF2, CHRFAM7A, ZNF41, PRDM10, MTREX, KDSR, MPDZ, RASSF8, NDOR1, ZNF710, H3C1, ABTB3, KIF22, PTPRR, AIDA, FMNL2, RXFP1, TMTC3, SLC1A3,
KIAA0319L, GABRG2, TAF11, DTNA, MED15, TMEFF1, OLA1, SLCO2B1, ZNF34, SEMA4F, STRIP1, GPBP1, GTF3C3, TAS2R1, SEPTIN3, NOTO, PALM2AKAP2, YIPF1, KCNC2, AIFM3, USP16, LIMK1, ACHE, PIRT, SETD3,
TSPAN7, GALNT2, COPS8, ELN, RGS4, CAPN5, SRP9P1, BCOR, KCNAB2, ICE1, ELAVL3, ASIC2, ABCA11P, DPP10, ARPP19, DNAH6, CSTPP1, PNMA5, ECPAS, MTHFD1, GNA14, CCN3, RPRD1B, DNAAF1, TNS3,
ANK3, COQ6, HBS1L, ZNF708, TLE5, HHAT, SDHA, RNASEK, ZNF620, SYT11, CREBZF, CACNA1C, TSFM, DRD5, MTMR9, SIAE, SLC22A1, FOXP2, LHX2, DCLK2, ALDH1L1, PHC3, SYT3, KLF4, NSG2,
ATP13A4, SMOX, PHF24, MAP1S, CWF19L1, PARS2, UNC5B, PNPLA4, LHX6, OR13A1, VWC2L, EPS8L2, CMTM8, ZNF322, RASGRP1, NFIB, GSS, ZNF324B, HSPA13, CLIC6, MON2, DHX29, PXDC1, KCTD1, MFSD6,
ARHGAP36, CHCHD7, ID2, GSKIP, SASS6, SKAP2, MRPL11, EZH1, CCAR2, RPL28, COPS3, NFASC, GAPT, SCP2, ANKRD34A, USP4, RNF208, CDK18, FLYWCH1, RSPO3, RPF1, PEX5L, ARHGAP21, ZBTB33, UBAP1,
ASPHD2, NFKB1, ZMIZ2, ATP2B2, OR7A5, TAF1B, TGFB1I1, IMP4, RGL2, ZNF839, LGI3, ASTE1, TDRD5, MTHFS, TMTC1, SOX14, DEAF1, ZDHHC8, MTHFR, ENTPD5, TESPA1, SEMA7A, ELP5, SPOCK1, SPIDR,
ABCG2, KLK8, OPCML, KLF10, C1orf35, ING5, MSTO1, HS6ST3, SLC39A14, NRIP2, GTF2H1, OLR1, ZDBF2, CADPS, UPK3B, PLD6, EXD1, NRGN, SMN2, MLC1, ITGA6, LRRC4C, H3C3, MB21D2, CNN3,
XPC, MAD1L1, SEPTIN2, GNG3, NMNAT3, SULT4A1, GLTP, NYAP1, TLK1, PRAF2, SPOCK3, ACLY, EYA3, ATOH8, FN1, IFIT5, ATXN2L, SCRN1, NR2E1, ARAP3, PPM1K, SNRPG, PDE6B, HOGA1, ABHD5,
UBA6, ARHGEF33, KCNK4, FICD, TBC1D1, PLLP, NCOR2, SQSTM1, CAMKK2, GPI, PTPN7, PLEKHH1, CYB5D2, EPHA4, GRIN1, SYNGR3, GRID1, SPOCK2, PARP9, CAMKK1, SPAG16, RAB2B, BCKDHB, MRTFB, SNN,
CHRNA7, MRO, ARB2A, LARP6, MPP1, FAM20B, TVP23A, NUAK1, SLC25A12, D2HGDH, RASD1, CHP2, SNX32, SLC7A10, PTPDC1, CAPZA2, PEX10, ENKUR, TMEM273, TMEM130, DEPDC4, CTC1, CD55, NKX6-2, PCYT1B,
KCNAB1, NDEL1, ACTR3B, SYT16, DBNDD1, RASGRP2, EPB41L1, GNE, UQCRC1, SETD2, CORO2B, GON4L, RRAGD, C14orf132, DLD, ENTPD6, KCTD18, VEZT, DKK3, FAM107B, KLHDC1, TMED10, GPR12, C1QTNF5, TMED4,
ZNF2, STX1A, SLC4A2, RFC5, BTD, ALDH18A1, RBM25, MYO16, GEN1, SERPINA3, VPS8, ZNF442, SCRN3, STXBP1, ARHGEF7, EXD2, ZNF138, TAF6, UTP11, DNM1L, RXFP3, F8, PPIL4, LCP1, LMCD1,
CHIC1, MAMLD1, GIN1, STKLD1, FLII, ZNF214, CUL9, SLC25A48, EEF1A2, HSPBP1, REM1, ID3, TBCEL, IL13RA1, ATP2B1, SERPINE2, TUBA8, RAB24, NIM1K, SLCO4A1, CPE, GDPD2, ATP5MC3, TARDBP, CYFIP2,
LSR, ADORA2A, SAMD9L, CD47, RBM4B, PDE4DIP, NPTX1, LDLRAD2, PPIA, BRSK2, DDB1, TSPYL2, TYW1B, TPP1, NKPD1, BEGAIN, SUCLG2, DENND1A, ATP6V1A, NLK, GOLT1B, TPRG1L, HEBP1, RPS6KC1, GFRA1,
SCG2, PPIL2, PPM1F, ZNF212, KIF1B, HIPK2, PCP4, KLHL21, RSKR, HOMER1, OLFM3, NARS1, STYK1, IDH3A, ZC3H6, INTS3, LRRC4B, RNF20, RICTOR, TRAFD1, SCAMP5, OTUD5, CHRNB3, PAFAH1B1, H3C2,
APP, LGALS8, GRIA1, R3HDM1, CRHR2, ROM1, COQ10B, PCMT1, MOSPD2, CNTN1, EMX2, S1PR3, ANKRD19P, GLRB, CFAP52, MSMO1, CIART, SPRY2, NGLY1, SETDB2, SLF1, PDE4B, SLC6A8, RLBP1, TPK1,
JMY, H3C4, RHOBTB3, SGIP1, KCNJ6, ANKS1B, CYCS, DRD2, PCCB, IL34, BTBD7, MTURN, RRN3, KLK11, SYT1, RUFY2, KIF6, BTN3A1, TAFA1, YAF2, MCAT, NCOA7, SERTAD4, SERTAD2, STOML1,
SLC30A8, CACNA1A, BRINP3, KIF16B, SOD2, LRRC49, TCF4, MTCH2, SULT1A1, WEE1, NOS3, ABR, HTT, ZDHHC9, KLC4, HSDL2, PNPLA5, PRRG1, NDRG2, BTN2A2, ZFP90, TPD52, CKMT1B, FYRD1, PIP5K1A,
AKAP13, PPP4R2, HCK, CACNG4, DST, CDH1, NPY2R, UST, EXTL2, KCNB1, GSTK1, AIFM2, AHCYL2, WSB2, TRH, RTP5, SVOP, CYP2G1P, ANO3, PARG, PITPNM3, ADIPOR2, CACNA1E, SERPINI1, THAP10,
EPOR, CCSER2, RERG, NDUFS3, PDE8B, GJC2, LHFPL5, MAPRE2, PHF14, MOG, SERINC1, SIAH3, TSC22D1, AMIGO1, SDCCAG8, CNNM3, PKD1L2, ZNF611, PDP1, KIF5A, KLK7, HSP90AB1, FAM169A, TNRC6B, SLC6A12,
ZNF384, POLR3G, MYO1H, HOMER2, CRHBP, MPP7, SLC16A14, ARNT2, PHKA2, WFS1, ARHGAP33, PPME1, ITM2C, LAMP5, HPGDS, CCDC167, AIF1L, MAML2, GM2A, HDAC10, ATP13A2, PPP1R18, GNG7, GPR85, SLC5A11,
MYCT1, CASQ2, DCTN6, ZNF618, CALD1, FARSB, CTNNA2, PTPN5, NDST3, SORD, EIF5A, SLC44A2, HERC3, ALDH6A1, MAP7, CRTC1, ARL8B, NELL1, NECAB2, KIF1C, RAB2A, SLC4A8, CFAP91, SLC2A3, TMEM67,
PIP4K2A, KALRN, UFL1, JADE1, MIB1, TSNAX, ENC1, GLUD1, KDM2B, RAB6B, ACAT2, RBBP6, SLC6A7, NT5DC1, SLC1A2, ZNF133, ATOSB, FIP1L1, TMEM223, PCSK2, KCNMA1, SLC35D3, KCNN1, PCNX4, ZCCHC9,
PHYHIPL, ALDH4A1, SH3TC2, DPP6, HPCAL4, CES5A, WTAP, COPZ1, LRRC57, PRKCD, OTUD6B, NEK6, FAIM2, LRPPRC, ZNF48, RNF13, GJC3, NTM, MAP1LC3A, TRAF5, NALF1, YWHAZ, TMEM214, SLC16A4, MLH1,
GMFB, ATAD3C, ACTR8, FDFT1, CANT1, GK5, TMEM108, GNA13, ZNF180, FOLH1, MTMR7, PLS3, DNAAF4, TTC8, H3C7, KRABD1, GCOM1, SYBU, PIAS1, TOR1B, ABCG4, PKIB, CLNS1A, GNPDA2, OAT,
ELOA, KITLG, GRIK5, NUP153, GRIK4, GTPBP10, ADRA1D, ELP3, PUM1, GJB6, SYN1, PIP4P1, ENTREP2, GNAQ, SMIM8, RNF7, GRM2, PEG3, DNAJC5, ZNF540, NRCAM, RSL1D1, PI4KAP2, BACC1, TOX2,
NISCH, KLF3, SNRPF, SAP18, RNF121, PELI3, ADM, GCA, PDE2A, GNA12, HM13, SLC7A8, STXBP6, NEIL2, RHOB, CARM1, GARS1, NAP1L6P, PHACTR1, RAB14, NEUROD6, SLC25A29, ZNF211, ZNG1B, CDC42,
ADH4, SLITRK3, OPALIN, H3C8, LONRF2, CHMP3, NWD1, MICALL2, CHMP5, ADGRA2, MYBPC1, C1QTNF8, ZNF600, ATXN7L3, COX4I1, ADGRV1, ARMC6, RCVRN, DNAH7, MPP2, ELAC2, EMC1, ORC4, C1QTNF9, EXT2,
ZNF658, MFAP3L, SLCO1C1, HMGN3, NFIC, PDIA2, UBL3, ERMP1, PRKCZ, PORCN, GALNT17, SLC4A3, RHPN2, SHPRH, PPIH, CEP44, SGSM3, CLDND1, BRF1, RNF170, MFSD8, H2BC11, CGN, BCAS1, FAM3A,
IMPA1, RANBP10, HTR2C, PPP1R9B, CACNB1, SEC22C, TUSC2, MAPK9, SYNPR, MFRP, TMEM128, GPR183, ADCY2
